Organism: Sus scrofa
Source: Gene Ontology annotations
Aspect: cellular component
Evidence codes: IBA biological aspect of ancestor; IEA electronic annotation

Genes annotated directly (4):
- NABP2 (nucleic acid binding protein 2): part of, IBA; IEA
- INIP (INTS3 and NABP interacting protein): part of, IEA
- INTS3 (integrator complex subunit 3): part of, IEA
- NABP1 (nucleic acid binding protein 1): part of, IBA; IEA

GO term: SOSS complex
A protein complex that functions downstream of the MRN complex to promote DNA repair and the G2/M checkpoint. The SOSS complex associates with single-stranded DNA at DNA lesions and is composed of SOSS-B (SOSS-B1/OBFC2B or SOSS-B2/OBFC2A), SOSS-A/INTS3 and SOSS-C/C9orf80.
Identifier: GO:0070876
Parent terms: is a nuclear protein-containing complex
